Organism: Homo sapiens
Source: miEAA, GO Annotations indirect mature

microRNAs (43):
hsa-miR-6860, hsa-miR-3065-5p, hsa-miR-3187-5p, hsa-miR-4793-3p, hsa-miR-7846-3p, hsa-miR-6850-3p, hsa-miR-219b-3p, hsa-miR-661, hsa-miR-940, hsa-miR-1827, hsa-miR-450a-1-3p, hsa-miR-302f, hsa-miR-658, hsa-miR-4768-3p, hsa-miR-30a-5p, hsa-miR-3913-5p, hsa-miR-214-5p, hsa-miR-939-3p, hsa-miR-6513-5p, hsa-miR-6893-5p, hsa-miR-7107-5p, hsa-miR-5189-5p, hsa-miR-330-3p, hsa-miR-383-3p, hsa-miR-887-5p,
hsa-miR-324-5p, hsa-miR-1285-3p, hsa-miR-155-5p, hsa-miR-31-5p, hsa-miR-7703, hsa-miR-15a-5p, hsa-miR-6811-3p, hsa-miR-612, hsa-miR-1234-3p, hsa-miR-6808-5p, hsa-miR-3122, hsa-miR-7977, hsa-miR-196a-3p, hsa-miR-6514-3p, hsa-miR-4722-5p, hsa-miR-148b-3p, hsa-miR-96-5p, hsa-miR-16-5p

microRNA set: MutLalpha complex (GO:0032389)
